# myo-inositol transport

Organism: Candida tropicalis MYA-3404
Source: Gene Ontology annotations
Aspect: biological process
Evidence codes: IEA electronic annotation

The directed movement of myo-inositol into, out of or within a cell, or between cells, by means of some agent such as a transporter or pore. Myo-inositol is 1,2,3,4,5/4,6-cyclohexanehexol, a growth factor for animals and microorganisms.

Genes annotated directly (1):
- ITR1 (myo-inositol transporter): acts upstream of or within, IEA

Identifier: GO:0015798
Synonyms: vitamin Bh transport
Parent terms: is a organic hydroxy compound transport
